# Pseudobulbar paralysis

Organism: Homo sapiens
Source: Human Phenotype Ontology gene annotations

Bilateral impairment of the function of the cranial nerves 9-12, which control musculature involved in eating, swallowing, and speech. Pseudobulbar paralysis is characterized clinically by dysarthria, dysphonia, and dysphagia with bifacial paralysis, and may be accompanied by Pseudobulbar behavioral symptoms such as enforced crying and laughing.

Genes with this phenotype in their diseases (23):
- SRPX2 (sushi repeat containing protein X-linked 2): Bilateral perisylvian polymicrogyria (ORPHA:98889, occasional)
- ALDH3A2 (aldehyde dehydrogenase 3 family member A2): Sjögren-Larsson syndrome (ORPHA:816, very rare)
- SEC31A (SEC31 homolog A, COPII component): neurodevelopmental disorder with spastic quadriplegia, optic atrophy, seizures, and structural brain anomalies (OMIM:618651, 2/2)
- DCTN1 (dynactin subunit 1): amyotrophic lateral sclerosis type 1 (OMIM:105400)
- PI4KA (phosphatidylinositol 4-kinase alpha): Bilateral perisylvian polymicrogyria (ORPHA:98889, occasional)
- NONO (non-POU domain containing octamer binding): Macrocephaly-intellectual disability-left ventricular non compaction syndrome (ORPHA:466791, occasional)
- ALDH18A1 (aldehyde dehydrogenase 18 family member A1): autosomal recessive complex spastic paraplegia type 9B (OMIM:616586, 2/6)
- NUS1 (NUS1 dehydrodolichyl diphosphate synthase subunit): congenital disorder of glycosylation, type Iaa (OMIM:617082, 1/1)
- CYP27A1 (cytochrome P450 family 27 subfamily A member 1): cerebrotendinous xanthomatosis (OMIM:213700)
- B4GALNT1 (beta-1,4-N-acetyl-galactosaminyltransferase 1): Autosomal recessive spastic paraplegia type 26 (ORPHA:101006, occasional)
- RARS1 (arginyl-tRNA synthetase 1): leukodystrophy, hypomyelinating, 9 (OMIM:616140, 1/4); RARS-related autosomal recessive hypomyelinating leukodystrophy (ORPHA:438114, occasional)
- NEFH (neurofilament heavy chain): amyotrophic lateral sclerosis type 1 (OMIM:105400)
- HMBS (hydroxymethylbilane synthase): Acute intermittent porphyria (ORPHA:79276, occasional)
- ZFYVE26 (zinc finger FYVE-type containing 26): Kjellin syndrome (ORPHA:100996, frequent)
- HTRA1 (HtrA serine peptidase 1): Cerebral autosomal recessive arteriopathy-subcortical infarcts-leukoencephalopathy (ORPHA:199354, frequent)
- NOTCH3 (notch receptor 3): cerebral arteriopathy, autosomal dominant, with subcortical infarcts and leukoencephalopathy, type 1 (OMIM:125310)
- ALS2 (alsin Rho guanine nucleotide exchange factor ALS2): juvenile primary lateral sclerosis (OMIM:606353, 3/3)
- TGM6 (transglutaminase 6): spinocerebellar ataxia type 35 (OMIM:613908, 11/11); Spinocerebellar ataxia type 35 (ORPHA:276193, occasional)
- ACTB (actin beta): developmental malformations-deafness-dystonia syndrome (OMIM:607371, 2/2)
- SOD1 (superoxide dismutase 1): amyotrophic lateral sclerosis type 1 (OMIM:105400)
- PRPH (peripherin): amyotrophic lateral sclerosis type 1 (OMIM:105400)
- ADGRG1 (adhesion G protein-coupled receptor G1): Bilateral perisylvian polymicrogyria (ORPHA:98889, occasional)
- FIG4 (FIG4 phosphoinositide 5-phosphatase): Bilateral parasagittal parieto-occipital polymicrogyria (ORPHA:208441, occasional)

Identifier: HP:0007024
Synonyms: Pseudobulbar palsy; Pseudobulbar syndrome
Parent terms: is a Dysarthria; is a Dysphonia; is a Dysphagia; is a Pseudobulbar signs; is a Paralysis
